microRNA set: CAPS2
Species: Homo sapiens
Database: miEAA, miRTarBase mature

microRNAs (6):
- hsa-miR-3160-5p
- hsa-miR-4503
- hsa-miR-518e-3p
- hsa-miR-4315
- hsa-miR-335-5p
- hsa-miR-7856-5p
